GO term: extrinsic component of postsynaptic membrane
Species: Gallus gallus
Database: Gene Ontology annotations
Description: The component of the postsynaptic membrane consisting of gene products and protein complexes that are loosely bound to one of its surfaces, but not integrated into the hydrophobic region.
Identifier: GO:0098890
Parent terms: is a extrinsic component of synaptic membrane; part of postsynaptic membrane
Child terms with annotated genes: extrinsic component of postsynaptic specialization membrane (1)
Aspect: cellular component
Evidence codes: IEA electronic annotation

Genes annotated directly (2):
- C1QA (complement C1q A chain): is active in, IEA
- VWC2 (von Willebrand factor C domain containing 2): is active in, IEA

Further genes annotated to more specific terms (1):
FGF22
